# Lnc-UCID (glycosylated lysosomal membrane protein)

Organism: Homo sapiens
Source: LncTarD

Positively regulated targets (1):
- CDK6 (cyclin dependent kinase 6): Hepatocellular carcinoma, ceRNA(DHX9), cell proliferation(+);cell cycle(+); PMID 30865310

Negatively regulated targets (1):
- DHX9 (DExH-box helicase 9): Hepatocellular carcinoma, cell proliferation(+);cell cycle(+); PMID 30865310
